# BHLHE40 HEPG2 HG19

Organism: Homo sapiens
Source: ChEA3, ENCODE ChIP-seq library
Content: genes bound by the factor in one ENCODE ChIP-seq experiment

Putative targets (2063):
BTD, HAAO, DOCK1, BEND6, TEX22, OSCP1, HSF4, DIS3L2, ZXDC, HNRNPA1L2, FAM168B, SUPT20H, RGS9BP, SRSF9, PET117, TMEM120A, MTRF1, ACSL3, CDK7, HOMER1, PLA2G12A, TMEM117, IKBIP, TCEAL7, UBAP2,
RPL27, KIN, KLHL12, MORC3, CLCN4, RNF166, LMBR1L, FBXO10, SFXN2, MCM3AP-AS1, LLPH, ELOB, CPE, ADAR, CASP3, BTN3A1, RAB11FIP2, HARS1, VWA8, PPP1R15B, TIPARP, PHB1, IRF2, BATF2, SLC31A1,
ZNF44, PPP1R27, PACS2, ECH1, PIP4P1, MED23, GNPNAT1, PMPCB, FLVCR2, VTRNA1-1, FOSL1, YIPF5, SLC35E3, DNAJB5, VPS37B, ERLIN1, AFF1, NADK2, NRBP2, NEBL, CENPC, EDF1, UAP1, CD55, TMEM184B,
MAPK1, RHOA, SYP, AMN, RGP1, TMEM38A, DNAJC28, SSU72, EP400, TTLL1, RNF141, TSTD2, ARMCX6, MIS18BP1, IVNS1ABP, NRM, HIGD1A, SIGMAR1, MID1IP1, FBXO31, CHCHD1, WWTR1-AS1, RHOBTB3, MIR212, OIP5-AS1,
BCL9, NEU4, LRRC23, LHPP, TMEM198, CTCF, STRADB, LYAR, RANBP2, RNF20, ARG2, URGCP, MIR148A, DHX35, EFCAB10, ZNF296, PSMD3, DYM, PRPF39, WASF1, TMF1, COPS2, RAB24, ATP6V1G2, IL12A,
RNU4ATAC, UTP25, SSNA1, NFKBIL1, ZBED3, HES1, IRAG1-AS1, LETM1, SLC25A46, SYNCRIP, ZNHIT3, NFXL1, DDX39A, N4BP2L1, CHD9, NCKIPSD, MIF, MIEN1, HMOX2, EARS2, ZNF444, RSBN1, COMMD4, IRF2BPL, ERLIN2,
SLC7A2, GALT, MTMR12, NUP188, MPST, MRPS6, COG8, ST20, RPS6KC1, DHCR24, TAOK3, SCML2, NUP88, CFAP74, UPF2, CCDC102B, IP6K2, PARD3, EIF3K, KIAA0586, CFAP221, DNAJC2, MIR4429, NOD1, TTC33,
SLC26A1, NOC3L, PPAT, KIF23, POLRMT, PES1, ZBTB49, FAHD1, CTF1, PFDN1, HIGD2B, STN1, GNA13, ZNF513, SORL1, TRIT1, TAF6L, NEK2, ZNF408, MIR1538, MMP20, CISD2, CPLANE2, MAP3K4, EHD4,
VRK1, ALG5, CNN3, NDST2, YTHDC2, MXI1, ARMC1, SLC37A3, CRLF3, WDR43, CTR9, NIT2, NOLC1, RBM28, PDIA6, MIR1539, AIFM1, KCTD5, ZNF564, RPIA, PTPRZ1, HIRA, TMEM116, CAMLG, TPST1,
CHDH, SLC45A4, ACAD9, ATP5MK, TENT5B, RPS20, RAB21, ETF1, TUBGCP5, MPHOSPH10, SPAST, SYNGAP1, NSMF, COMMD6, RAD51C, EFNA1, TSPYL4, PDIA4, SERPINE1, GBE1, ETV3, LRRC61, ZNF221, BUD13, USO1,
ASB1, CCDC42, ARF3, TMEM169, TNFAIP3, PYROXD2, MRPL37, GALNT11, MRPS24, NOL6, SLC25A36, TTC31, SLC39A11, CD274, MLLT1, RPS6, CCDC150, TMED10, RNF34, MMAB, KLF3, UBE2E3, TRABD, CYB5R5, NDUFAB1,
JUNB, CYB561, PLIN2, SF3B5, B2M, HMGXB3, ZNF180, MAP7D2, RBM34, NME7, HOOK1, YIPF3, XPO6, POC1B, ARMC3, HMGA2, ANP32B, CFAP97, WDR45B, SLC30A9, IFI27L1, SLC25A11, CBX2, TMSB10, COIL,
GTF2B, CYP4V2, GABPB1-IT1, IYD, CLCN6, UTP11, LEKR1, PCM1, TBCD, ZFR, PGD, NRBF2, DCAF7, KLHL23, HIGD2A, MAP3K14, FKBP1A-SDCBP2, FAM53B, SMG9, GDF15, RIOK1, SNX2, TANGO6, SLC38A7, NUF2,
WDR41, BROX, TBC1D7, GPR155, LARS1, DCAF10, ZKSCAN3, SPCS1, NDUFA7, CCDC57, TRMT2A, CASC3, NCOA3, ABCB8, FBXO30, WWP2, PPCDC, ZNF280C, DDX17, CEBPA, LRRC27, TM7SF2, PIK3C3, CGN, CRY1,
PPP1R8, PSPH, UVRAG, PACRGL, PEX11B, WDR1, LUC7L3, VPS4B, SIKE1, HEY2, ARL3, SOBP, ZSCAN12, ZNF484, HOMER2, CENPV, VPS8, EXOC2, RAD54B, AURKB, ZSCAN16, PPP3CC, ATR, MEPCE, BZW1,
PLLP, MARCHF3, PHLDA3, ANKRD13C-DT, NUP133, PATZ1, HNMT, SYNRG, SULT1A2, SP1, ATP5PD, INO80B, EBP, PCF11, TSLIG3C, DIP2B, GLT8D1, TRMT1, EXOSC6, DDIT4, PRDM10, CBX8, HIF1A, CYP51A1, TBCCD1,
NIPSNAP2, UACA, RBM33, PTPN23, THAP9, ATG16L1, ACCS, GEMIN5, TDG, ATXN7L2, DDX59, CWF19L1, NDUFB8, CDC14B, NFYB, KCMF1, HSF2BP, POLR2D, RNF144A, ZNF318, HNRNPM, LYPLA1, TENT2, TEC, UBE2D3,
WASHC4, EPB41L4B, DNAJC11, TAF1A, ARHGAP12, RSRC2, MRPS31, MRPS17, ZNF674, SLC25A5-AS1, ZNF563, BAX, PRKCSH, KDM5C, CCL20, LYRM4, ZFAND2B, SSH2, IKZF3, SNRNP70, CDON, DYNC2I2, RPL23, AMZ1, KIF3A,
ZC3H6, DNAJA3, SPPL3, TMEM175, RHEBL1, IGSF23, PPP1R2, GNS, CP, H2AZ2, PWWP2A, DHRSX, OSMR, NAXD, ICE2, MRPL43, GCNT7, ATP5ME, ATP6V1E1, ARMCX3, SLC35B3, CCDC85C, NUDT16L1, EIF4E1B, ZNF391,
FEN1, MARCHF7, AIMP2, NAPA, SCD, CCDC97, DENND4A, NDUFA11, KMT5B, ABT1, G6PC1, ZNF746, ATL2, PPHLN1, MRPL44, ERBIN, LMAN2L, GSX2, FAM120B, TMEM123, VAC14, CCDC126, USP2, SLC9A2, TET1,
PSMD9, SC5D, SLC25A30, HERPUD2, CBLC, GFM1, ELAC1, DYNLRB2, TCTA, MXD3, EPG5, LIN54, HAUS2, RNGTT, ELAC2, STX16, WDFY1, SNX16, ZFPL1, ARL2-SNX15, CDS2, FASTKD2, JADE1, TRIM25, RARS1,
QSOX2, TBC1D8B, YTHDF1, PLEKHM3, NXPE3, MAT1A, ARFGEF3, EIF4A3, FBXO36, RALA, TOP1, BCAS3, FBXO7, ENTR1, YAP1, DAGLB, ANKRD13C, SLC25A10, LRPPRC, CDKN1B, UBE2Q1, VPS18, POLR1G, ENOPH1, NIFK,
ZBED1, CSTA, ZNF410, PWP2, PURA, CTNNB1, YIF1B, ARSK, EIF3H, IER2, AKAP11, UQCRB, EZR, EIF2B1, COA7, P4HA1, NT5DC3, SNHG1, SPG7, PIK3IP1, ANO8, STC2, PHOSPHO2, SLC8B1, UROS,
MAT2B, INO80B-WBP1, DUSP1, USP9X, CWC27, NECAP2, ERICH1, SHPRH, RPS23, ODF2, DCAF5, SYS1-DBNDD2, RGL1, RFC1, ZNF839, TMEM51, SMCR8, G2E3, PPIL4, PSME1, AOX1, ISM2, SLC25A40, AIDA, HAUS1,
MSRB3, ANKRD10, ZBTB35, DLST, CYP26B1, VPS26C, PFKFB4, TMEM106B, CABIN1, BLOC1S4, UNC93B1, RAD54L, RAB5C, BNIP3, SEC14L1, MRPS35, MAN1B1, KANSL3, EPN1, DNMT3A, ZDHHC23, HILPDA, TFB1M, XYLB, SRRM1,
FABP5P3, ELOVL7, DPY19L4, TOB2, TLE6, MCPH1, ENY2, SIL1, DKC1, EEF1A1, MIR3622B, ZNF846, XYLT2, SLC35A5, POLR3A, RAB3IL1, ALDH3B1, SOWAHC, MFHAS1, ARFGAP1, FTO, PPP2R3C, TEX10, USHBP1, MC1R,
EP400P1, SKIC8, TENT5A, CDCA5, NUP50, CLCN7, SRFBP1, NPRL3, RPGRIP1L, AGTRAP, RPL13, TRUB2, BCAM, RUBCN, ATP6V1C1, SEPSECS, RAB14, SLC9B1, THUMPD2, POC1A, DCP1B, PTCD2, ZBTB10, COQ4, SLC44A1,
FBL, SACK1G, FAM13A, TBCB, KLF11, MZT1, DIRC3, KLF15, MYL6B, SNU13, ATF7, CD63, TCEA1, TMEM170A, INKA2, CDC42SE2, DYNC2I1, SNHG8, TKFC, ST7-AS1, TCP11L2, ZNF419, GATD1, UGDH, LONP2,
PTBP1, ATG4B, IGF2BP3, PSME3, RNMT, ZNF766, PMPCA, FSD1L, FAM186A, ANKRD34A, DFFA, CCDC86, FBXL20, ARAF, EEF1B2, NDUFS1, EYA3, VCPKMT, NSG2, CCDC169-SOHLH2, CCL15, PIP5K1A, CUL9, AMER1, RPF2,
LSM14B, AKAP7, MEF2A, KHK, SLC12A7, ELAVL3, PDCD6IP, TGFBI, CDK5R1, EMG1, POLR1C, F5, ACTN1, PTTG1, TTC21B, GAS2L3, SNX8, WDSUB1, TRIP4, PLEKHG6, CCDC169, LRRC59, ATP5MC1, IMPA2, YTHDF3,
CETN2, ZNF527, PEX6, BUD23, SLC4A2, TXNDC16, PSMD11, MED28, ZNF195, PCBP1, FBXL21P, GUSB, AXIN2, ATG2B, SMG8, E2F4, R3HCC1, DTWD1, TUBB2A, OPA1, DYNLT2B, PRCD, MYL12A, ZNF367, AFG1L,
TDP2, TECPR1, PTPN14, IFT46, BCKDK, THAP11, B4GALT4, CDK4, NFE2L3, TRAPPC2L, REV3L, PPP1R15A, UFSP2, SEC63, CHMP5, AVL9, UNK, MRPL45P2, SNRPE, NQO1, HNRNPUL1, SEPHS2, EML4, USP38, UBA6-DT,
DQX1, TMEM65, SCPEP1, ZNF552, TOMM34, DSP, CTSA, RAB20, NCEH1, PSIP1, BEX1, MRPL28, SAYSD1, ASPH, CCND1, GTF2A1, SUMF1, CRB3, ZNF32, GEN1, LSM3, OAZ1, EWSR1, TMED7-TICAM2, FBXO5,
ZNF174, NAT9, FAM169A, IDI2-AS1, PSAT1, RPL34, BRF2, DBI, AKIRIN1, AP1G1, ASAP1, CLTC, UTP4, PTCD1, SGPL1, FKBP2, CLN6, LINC00235, TXNIP, PRECSIT, TPT1, DNAJB14, ALG6, AAK1, RPLP0,
TPX2, ENO1-AS1, CAB39, RAB3GAP2, OSTM1, ELP1, DAGLA, HSD17B10, PRELID2, AP3S1, STMN1, RRAGC, LRRC58, SYTL2, AZI2, ERBB3, OXSM, CCDC15, CISD1, FOS, PPP1CC, APOA5, DNMBP, SLC25A5, PSMG4,
DNAJC5, AMDHD2, RPS15, MAPK6, CUX1, ATRN, CD109, MCM2, COX7A2, ANKEF1, CLCN3, ADK, COMMD2, PDLIM5, SOX9, RPL7A, SCAP, CIAO1, MAGI2, GPALPP1, PIAS2, ZAP70, TMEM185B, KLLN, SUPT5H,
NCBP1, PLD3, PSAP, THNSL1, GPS2, YTHDF2, SMG7-AS1, UAP1L1, RNU11, RPSA, SBNO2, PRMT3, ATP5F1C, KRT8, VPS11, MDN1, BCL9L, ZNF771, ABCB7, RPE, UBE3D, MRPL45, DHX57, CEP20, SYTL1,
CDC50A, MARS2, FBXW8, MED6, ELMO2, ARHGDIA, MYO9A, FGL1, THAP7-AS1, MIR4734, TBC1D12, DOCK5, COPS6, VPS37C, HNRNPDL, SLC75A1, SPSB1, NUP85, EEA1, PAXBP1, CBX3, USP3, TREH, SLC25A15, ABCA5,
MPV17, QTRT1, ERI1, MED1, LAMB1, NOM1, ST7, VAV2, CUTA, MCRIP1, PEX13, LYPLAL1, USP32, ERGIC1, PPP1R9A, SUPT7L, RNF123, LRRC56, TBC1D20, ABI2, GEMIN8, CNNM4, MCM10, SLC16A1, RBX1,
ATG14, MILIP, LIN7B, RRP1B, POLR3D, RP9P, IGHMBP2, WDR37, CDC123, TTI1, SCAF11, TCAF1, SNRNP35, HPSE, IRF3, SPOCK2, NMRAL1, DHX15, ATP2A2, SNIP1, CDCA7L, XPC, PDK3, TCF7L2, TMEM14C,
NARS1, ORMDL1, NPC2, BHLHE40, SLC20A2, VTRNA1-2, YDJC, PCK1, FKBP4, LMBRD1, APIP, RPS14, RNFT1, RNF40, TP53BP2, ENTREP3, SPATS2L, NR1I3, EIF4EBP2, CCDC22, KCTD11, PHLPP1, TBC1D22B, CNBP, SLC28A1,
AP1AR, RLF, GTF2H3, UTP18, U2AF1, TTC12, MIR3622A, TM9SF1, ZMPSTE24, SPA17, DENND1A, MRPL23-AS1, FKBP1A, LRRC57, ARF6, ZNF580, MARVELD2, POLR1H, SERPINF1, CPN2, MRM3, TAF1B, NAA80, CCNB1IP1, COX16,
MIR3193, PTPRF, SNORD71, SPOCD1, SEMA3C, BZW2, LINC00471, RELA, RRAGD, PRDX4, NEURL2, DYRK1A, CERS4, SEPTIN6, LZTFL1, CNOT6, MIR4453, RASL10B, SPTAN1, SRP54, PHF6, SLC3A2, DNLZ, NOP10, TAF4B,
RAD9A, RPS3, CKAP4, STK4, HNRNPH3, ABHD2, FBXO21, NAE1, BLZF1, AP5Z1, PDHB, MTCH2, GNPTG, FAM47E-STBD1, TMEM232, SNHG7, OTUD4, GRIK4, ZNRF3, PGRMC2, FABP5, NAA35, USP6NL, ZBED11, ATF6B,
BEX2, KCTD6, TK1, PELI1, ATG10, GGA2, NFAT5, HJURP, PAK1IP1, PTGES3, FKBP9, SIPA1L3, BTBD1, DET1, MRPL21, CNOT10, DHRS13, CHTF8, SLC30A6, ZNF778, MAGED2, BBS4, DCK, PRSS8, MIR3180-5,
TTF2, NR1D1, USP20, ZNF138, MAPKBP1, ANXA4, SS18, OXR1, SETD4, TGFBR2, NFRKB, FAM86HP, RNASEK, GCNT3, RFFL, LCMT2, WDPCP, DDX10, STAT6, THOP1, WASHC2C, RPPH1, RPL23A, ST13, MIR4651,
ARID5B, NOL3, MGAT2, HM13, MOB1B, PRKN, FABP3, PINK1, SLC7A5P2, SLC49A4, HRH1, SCAMP3, ATP5MF, SULT2A1, KDM1A, CREBL2, ATG3, MACROD1, USP24, TRAPPC8, PIM3, NOL11, METTL2A, TBK1, H4C3,
FAM114A2, RBM14, COQ10B, S100A6, TAF1D, TRAK2, SLC30A3, ARRDC4, BYSL, FBXO24, CPSF6, SLC38A5, SMC6, GUSBP11, CBX6, NISCH, ANXA2P2, PARS2, GTPBP10, EIF4A1, ZFYVE27, F10, TBC1D13, YARS1, ZNF593,
KCTD13, EIF3D, CPVL, RPS16, UBALD1, TELO2, DLX2, EVA1B, CITED2, SND1, HNRNPF, LACC1, HOXA7, TIMM9, SLC27A2, GMEB2, CTSC, TMEM131L, UVSSA, SNHG6, SEC31A, SYNJ1, SCRN2, GADD45B, MRPS15,
CDK5RAP3, PEX19, PRPF19, ZFX, POC1B-GALNT4, AGAP2-AS1, PPP6C, BAZ1B, RFWD3, MINDY2, ABITRAM, NUDCD2, AIFM2, ZMYM6, SLC5A3, RNF121, ATP5F1D, FOXK1, NSUN3, RBMS1, SBK1, B3GNT9, ANKS1A, B3GAT3, RUSC2,
PUM1, FOXRED2, PDS5A, SDCBP, KIAA1586, HSD17B11, RRP15, HNRNPA3, RRP1, FBXW5, ZDHHC13, ADGRG6, SRSF1, EXD3, GTPBP4, STX12, TBC1D25, PLEKHG2, TRAF5, RAB8A, NUDT22, DNAJC16, PRMT1, ZC2HC1C, MIR3191,
SLC25A12, COL27A1, RADIL, ZNF883, MFAP3, STX16-NPEPL1, STT3A, DPM3, PEDS1-UBE2V1, DIAPH2, RGS7, UGT1A1, GATB, GNL3, KPNA2, TRADD, PRPF3, ECD, PRR11, N4BP2L2, MRPS16, CKS1B, IFT172, MIR3917, SCLT1,
YWHAZ, YWHAQ, HNRNPLL, SKA2, YIPF4, KAT5, COXFA4L2, ZWINT, THOC1, ZCWPW1, SLC25A39, OS9, EIF4EBP3, IGF2R, COPS5, SENP2, ASGR2, GFPT1, GNPDA1, H2AX, MXRA8, TMEM72, DHODH, DDB1, RSU1,
DRG2, MIR4515, PODXL2, RFX5, RAB5A, HRAS, RABEP1, EXOSC1, ZNF76, VIL1, UNC79, ENDOG, PDE3B, ID1, PPFIBP2, SCO1, NR3C2, KIF16B, SF3B1, ATP6V0A1, ATXN3, GBA2, TOMM20, HAUS8, SAR1B,
JMJD4, SLC35H1, TMEM161A, EIF3M, SOX12, UBE2B, ABCA1, DDX46, FSIP1, URB1, BFAR, HARS2, EFNA4, THAP8, MORN2, TPPP3, HAGH, ETFA, SURF4, PEDS1, MATCAP2, DHX33, MIR3649, EIF2B3, TMEM167B,
FANCE, GMFB, PCSK9, LDHA, PAPOLA, RPL14, HLF, IFT140, PIKFYVE, TRA2B, FRG1, USP14, STARD3NL, CDKN2D, PPARGC1A, RASGRP1, LIMK2, PTEN, SLC25A6, PPIB, CALM1, VCF2, CLOCK, PSMC3, CSRP1,
SHMT1, LSS, GIT2, CRELD1, DVL2, MTHFR, RANBP3, SAE1, PLPBP, SLC37A4, ANKRD20A5P, ATP6AP1, SLX9, RPL9, TOR1A, TNNC1, MDP1, MPHOSPH6, GOLT1A, LASP1, LRRC37A3, IFT88, ARX, MALT1, SHROOM1,
B4GALT5, SLC7A5, ISCU, FASTKD1, METTL9, SENP6, ZNF767P, CHAMP1, PDXDC1, BABAM2, TEP1, FGF9, LTN1, RUNDC3B, NDUFAF4, DENR, MIXL1, NUP58, MTMR14, CBLL1, TMEM97, VTA1, TIAL1, CTSD, MIR181A2HG,
UTP23, PSMA1, NPTN, ALDOA, ZC3H15, SEMA7A, MTX3, SFXN4, TRAPPC3, KLHL28, MAPT, TMEM42, KTN1-AS1, CELSR3, EXOSC2, IFT56, AKAP10, PER1, CSPP1, MARCKSL1, ZNF480, ZNF574, MIOS, ZCRB1, FDPS,
ABCC5, RPL36AL, ZNF669, RPS27, LEMD2, RIPK4, WDR62, SIRT2, KYAT1, DDX24, TADA3, CHCHD5, GPR39, SPRYD4, NSUN5, UBE2Q2P2, F7, MIR3180-4, SMG1, ZNF275, BMI1, LRIG3, HLA-E, HYAL3, DNAJA2,
TUBB4A, GFUS, SMYD3, RPTOR, SPRY1, POLE4, RNF185, SH3BGRL2, ACADSB, SYN1, HECA, SNHG20, MIR3648-1, NPHP3-AS1, DLEU2, ITIH3, STAG3L4, KCTD18, PNKP, MIR3196, TMEM161B, SLC31A2, SH3TC2, SLC60A2, ARL2,
PRC1, RANGRF, MOAP1, FAM149B1, KXD1, CDC42, TIGD3, HS1BP3, THSD1P1, PHB2, NCOA6, SLC25A29, RAB4B-EGLN2, DPY19L3, AP2A2, SRPK1, NOC2L, SEC23IP, ASXL2, CCNB2, ZNF280A, HMGCS1, CEP19, KLHL32, ZNF343,
HSF2, GNB1L, CNTNAP1, PLD6, PAN2, RBM14-RBM4, PEX14, AP4B1, BSG, NOP2, TM9SF2, TNS1, SEC24C, IFT70A, PANK3, SPATA24, TMEM165, KIDINS220, PPP1CB, ALG10B, REV1, RPS9, EML5, CCT6A, DDHD2,
TCEAL9, WDR6, NDUFB10, COMMD9, SGO1, NTAN1, DNAJC12, B4GALT7, POLR1F, BTN2A1, APRT, FZD1, PPM1G, ULK4, NPPC, MLXIPL, CEP68, PTTG1IP, CILK1, RASGEF1C, TXLNA, ZC3H4, GCH1, JMY, ECE1,
MYO5C, H2AC12, MRPL24, ARF5, DOP1B, TOMM6, UBE2T, CGRRF1, METTL1, ACVR1C, SRRD, MGST3, BIRC6, ABCF3, WDR73, PACC1, PAQR3, RCOR3, NBR1, WASHC2A, TMEM41B, OLA1, RSAD1, PLCXD1, PARN,
PMVK, IFIH1, HEBP2, RNF2, RNF216, COA4, MAPK3, FUS, ZNF813, DDX18, PI4KA, PSD3, LSM4, GRAMD1C, POLD2, MARF1, MARCHF8, ATP6V0D1, ADSL, GAA, CREM, ANAPC1, TAOK2, RAB10, SASH1,
WDTC1, TMED7, EHD1, RIF1, FNTA, C1QBP, RPL38, SUMO3, ASB2, RNF115, ZNF747, MAGI1, ZNF691, ATP6V1D, MLLT6, ZMYM5, GMPS, TCFL5, MANBA, NAA50, GPX2, HELQ, TMEM86A, ARFGEF2, AATF,
CBLB, DXO, CEP57, MKRN2, ARRDC2, FBXL2, SEC62, WRNIP1, MSANTD4, GOLGA1, GNAI3, TM4SF5, RPL37, TRIM37, SLC26A10P, SELENOW, RPS2, COPE, VGF, POLA1, MRPL11, ELMOD2, FBXO34, DNAJB2, MYSM1,
NLRP14, ATP5MF-PTCD1, RAB35, BTN2A2, WFS1, SAP18, LTBR, GNG4, STARD13, SNX3, CHTF18, ANKRD12, NR4A3, WARS1, UBE2A, NIP7, MEX3D, KLF10, NUDCD3, DCAF4, PPID, TXNRD2, RPS26, ASGR1, AFF4,
SLC9B2, JAKMIP1, ANAPC2, FIP1L1, TMEM45A, MYADM, ANGEL1, GLOD4, PGBD4, CSNK1E, MYO1B, THADA, CSTB, TPD52L2, AMIGO1, PHF13, SLC19A1, FTL, MIR564, LAMTOR1, MLF2, SLC25A33, ATP5F1A, DIMT1, VPS35,
CCDC87, SAT1, TGM2, KNG1, UBXN4, SERP1, FOXA3, TATDN3, ATP6V0E1, GDE1, SNTB2, TRMT6, CSNK2A1, PRDX2, RAB29, MRPS18C, PPIH, ORAI2, WDR90, RAB4B, DNAJB9, LMO4, SOD1, HSPA9, PGK1,
RNF149, PARP16, ABHD17A, DOLK, DLG4, ANTKMT, WDR54, INPP5B, LINC00921, TCF12, MTFR1, FLYWCH1, MIR3175, CD68, TMEM87A, BOLA1, ZNF263, LTV1, ADNP2, LATS2, SACM1L, TBC1D5, FARSB, PIBF1, MIR663B,
PHF20, CDK16, REPIN1, FA2H, L2HGDH, CRY2, PHKG2, CC2D1B, HPS3, LPIN1, FOXN2, RAB39A, LIN28B, NBEAL1, BUB3, TAF10, TTC21A, HIPK1, IGF2BP1, IER3, NABP2, BOP1, MIR611, NOL10, TIPIN,
ZNF326, RAB2B, CSNK1D, SNRPA1, SF3B3, ISOC1, TSLIG3A, LAMTOR3, NFYA, SLC9D1, DHDDS, IARS1, IDI1, CPT1A, SSBP1, RPS24, ESYT1, MICU1, DGAT2, ABCF2, KBTBD7, NDUFS6, TRPM7, PCYT1A, AP1B1,
TMEM185A, CEP120, ALDH3A2, TPD52L1, TRAF3IP2-AS1, DDI2, M6PR, ZC3H10, NVL, HAUS5, VCL, STAM, RBM6, RPS8, YWHAE, VPS26A, LARP4, NOMO3, IFT38, LONP1, NLRC4, UGT2B4, SNRNP48, NCOA2, GNAI1,
UBE2D2, FKBPL, NDUFV1, CPOX, DNAJC8, DPH6, SOX14, ARMCX5-GPRASP2, ELOVL6, CALU, SRF, VPS28, ACER2, DDX3X, COMMD8, CDH15, ENPP3, ANKRD37, LAMP1, VWA1, PMS2, WDR55, ZNF417, SNX24, KDM4C,
TM4SF1, SKIC3, UBAP2L, BIRC5, ZNF554, DHX34, BAIAP2L2, ABCD1, OXNAD1, PSMC1, ZNF438, SUPT3H, RRN3, PDHA1, CHMP1A, ABCA17P, ACOX1, LSM10, RPS28, CLTA, SSTR1, SMNDC1, S100PBP, RMND1, GBA1LP,
ADIPOR2, CD164, CSTF2, NOP53, SIRT5, ERCC3, CCDC24, CHCHD3, GTF2E1, CLK2, PELI2, NAA30, ERP29, XPO7, HSPBAP1, GOT1, TBC1D15, MIR1915, PLBD2, TUBB3, MAP3K8, ACSF3, COPS4, EIF6, STARD10,
OSBPL1A, NSL1, EPAS1, BHLHE41, SCML1, ZNF256, ATIC, NPY1R, SLC26A2, BCAP31, ACOT1, URB2, NRDC, BTG3, MSMO1, SPNS2, MIR4449, REEP6, NR6A1, FAT1, GPAT4, CATSPERD, MIPEP, ODC1, SPAG9,
TJP1, MBTD1, IL32, SETD6, RPL19, PAH, LAP3, PER2, UBE2G2, UBE2D4, U2SURP, GCFC2, MAGOHB, RSPRY1, ZNF292, LIMA1, PRMT5, DEPDC1, KAT6A, CHIC2, SCARB2, NUFIP1, KBTBD3, TAF1C, PEPD,
CLCN5, CRLS1, LENG9, CENATAC, MIR3928, MAGI2-AS3, VCF1, PMM2, PRRC2C, MIR4442, ZNF251, NR1D2, H2AC17, SMAD5, NSMCE3, TTC1, TRNT1, WBP4, PSMA6, MYCL, FBXO4, FBXL5, NOTCH2NLA, AK2, CAMK2D,
GPD1L, RMND5B, MRTO4, NDUFB1, TRIM44, SOCS1, IFI30, GOLM2, SERTAD1, KCTD9, TBCEL, PPP1R35, CDNF, PSMA3-AS1, ZNF214, ERI2, ESYT3, GABARAP, FAM131C, MLLT10, PAXBP1-AS1, TPRA1, POU4F1, RAPGEF3, KHNYN,
THAP5, TMEM187, ATXN2, NEMP1, USP36, C1GALT1, GET4, ZNF394, PALS1, EMC2, EIF5A2, PPIC, MAFF
